Organism: Candida albicans SC5314
Source: Gene Ontology annotations
Aspect: biological process
Evidence codes: IEA electronic annotation

Genes annotated directly (1):
- CAALFM_CR10420WA (uncharacterized protein): acts upstream of or within, IEA

GO term: mitochondrion inheritance
The distribution of mitochondria, including the mitochondrial genome, into daughter cells after mitosis or meiosis, mediated by interactions between mitochondria and the cytoskeleton.
Identifier: GO:0000001
Synonyms: mitochondrial inheritance
Parent terms: is a organelle inheritance; is a mitochondrion distribution
